Organism: Homo sapiens
Source: Harmonizome dataset TargetScan Predicted Conserved microRNA Targets
Set type: microRNA
Association: target gene-microRNA associations predicted using conserved miRNA seed sequences
Measurement: association by computational motif search

Genes (183):
ST6GAL2, PPP4R4, STYX, REPS2, PDZD2, EVI5, CDH8, MAGI2, ABTB2, STXBP3, RGS14, PDE10A, CNKSR3, DEPDC4, YPEL4, TXLNG, ATP11C, SNRNP40, NLK, DYRK1A, SIRT1, SP3, GAREM1, KCNMA1, ZNF281,
USP27X, ASAP2, ORMDL1, ILRUN, CHKA, WLS, ZCCHC2, TEAD1, PRPF40A, SEMA3C, CSMD3, STK35, ATP1B4, MTMR10, CAMSAP1, CNR1, KDM6A, AFDN, SINHCAF, TMF1, CALU, MEGF9, ANKS1B, SGK3, COMMD3-BMI1,
RNF38, C8orf44-SGK3, BMI1, TNPO1, ARHGAP20, AP3D1, PPM1A, PDE4D, NSMCE4A, SPRED2, TMEM184B, CUL4B, RNF44, RC3H1, ENY2, HECW2, CCNT2, VAPB, DBT, EML6, AGAP3, SLC5A3, ARHGAP26, TOP1, SOX9,
GNAI3, ZER1, FAM13A, TRIB2, RBBP6, FSTL4, TMEM87B, ABTB3, PRKAA1, PPM1B, SNX6, BRD3, FOXK1, CREBRF, FGF9, SYT4, AZIN1, GPM6A, SMAD7, LIMCH1, TAB3, DOCK4, HCN1, SP1, CDH6,
STIM2, RNF145, CALCOCO1, ZNF217, CREBZF, RNF220, C1orf94, AGO4, TSHZ2, RASGRP1, DIO2, FMR1, UBE2Q1, YTHDC1, NPEPPS, ZFP36L2, HELZ, SLC26A7, APLP2, BCAR3, ACTN1, SPRYD7, ARK2N, NTF3, PSD3,
GPR26, AGBL4, SFMBT1, ELAVL2, KCMF1, LRP4, SLC6A6, MAP1B, MEX3C, MEX3B, GPC6, CPSF6, NAMPT, ZDHHC21, PCSK2, PPHLN1, MAFB, MTCL2, MARCHF3, RANBP2, ARID2, PPP1CC, NF1, KPNA3, PPARGC1A,
SHISA9, SIX3, RBMS1, SERTAD2, TFDP2, KLF12, DCC, PCGF3, TMEM248, ZNF831, SERBP1, ZFHX3, ZEB2, RUNX1T1, EEF2K, PRRC2C, PUM2, CCND1, RPRD1A, LIN54, TMEM178B, SEC23IP, STRN, MEX3A, MIGA1,
DCP1A, SETBP1, ZIC1, CNOT6L, FOXN3, DNAL1, GATAD2B, ILDR2

Set: hsa-miR-487a
Link: http://www.targetscan.org/cgi-bin/targetscan/vert_70/targetscan.cgi?mirg=hsa-miR-487a
